# negative regulation of triglyceride biosynthetic process (GO:0010868)

Organism: Rattus norvegicus
Source: miEAA, GO Annotations indirect mature

microRNAs (6):
- rno-miR-34a-5p
- rno-miR-140-5p
- rno-miR-93-5p
- rno-miR-138-5p
- rno-miR-200a-3p
- rno-miR-9a-5p
